Compound: CHEMBL538710
Species: Homo sapiens
Database: DSigDB
Evidence: ChEMBL activity

Targets (1):
- HDAC6 (histone deacetylase 6)
